positive regulation of defense response to bacterium
Rattus norvegicus, Gene Ontology annotations

Any process that activates or increases the frequency, rate or extent of defense response to bacterium.

Identifier: GO:1900426
Synonyms: activation of defence response to bacteria; activation of defence response to bacterium; activation of defense response to bacteria; positive regulation of defence response to bacteria; positive regulation of defence response to bacterium; positive regulation of defense response to bacteria
Parent terms: is a positive regulation of response to biotic stimulus; is a positive regulation of defense response; is a positive regulation of response to external stimulus; is a regulation of defense response to bacterium
Regulates: positively regulates defense response to bacterium
Child terms with annotated genes: positive regulation of antibacterial peptide production (3)
Aspect: biological process
Evidence codes: IEA electronic annotation; ISO sequence orthology; ISS sequence or structural similarity

Genes annotated directly (5):
- Cyba (cytochrome b-245 alpha chain): involved in, IEA; ISO
- Duox1 (dual oxidase 1): involved in, ISS; ISO
- Emilin1 (elastin microfibril interfacer 1): involved in, IEA; ISO
- Emilin2 (elastin microfibril interfacer 2): involved in, IEA; ISO
- Grn (granulin precursor): involved in, ISS; ISO

Genes annotated directly: involved in, ISO (6):
Lgals5 Unc13b Mmrn2 Rab34 Nlrp10 Havcr2

Further genes annotated to more specific terms (3):
- Klk1c10 (kallikrein 1-related peptidase C10)
- Nod2 (nucleotide-binding oligomerization domain containing 2)
- Pgc (progastricsin)
